Compounds and their targets, Probes & Drugs
Organism: Homo sapiens
Each line gives the genes, then the name.

CA2 (biochemical pActivity 8.3); CA1 (biochemical pActivity 8.07); F12 (biochemical pActivity 4.56) -> PD217842
CA2 (biochemical pActivity 8.32) -> PD150649
CA2 (biochemical pActivity 8.41) -> PD007573
CA2 (biochemical pActivity 8.41) -> PD008123
CA2 (biochemical pActivity 8.48) -> PD006902
CA2 (biochemical pActivity 8.48) -> PD008339
CA2 (biochemical pActivity 8.64) -> PD006011
CA2 (biochemical pActivity 8.66) -> PD007439
CA2 (biochemical pActivity 8.7) -> PD007823
CA2 (biochemical pActivity 8.73) -> PD059396
CA2 (biochemical pActivity 8.89); CA4 (biochemical pActivity 6.89) -> N-DESETHYL BRINZOLAMIDE
CA2 (biochemical pActivity 8.94); CA4 (biochemical pActivity 8.37) -> PD007139
CA2 (biochemical pActivity 9.05); CA9 (biochemical pActivity 8.34); CA1 (biochemical pActivity 7.21) -> Aminobenzolamide derivative
CA2 (biochemical pActivity 9.2) -> SEZOLAMIDE
CA2 (biochemical pActivity 9.34) -> PD005307
CA2 (biochemical pActivity 9.49) -> CAI0019
CA2 (cellular pActivity 6.61); CRBN (cellular pActivity 6.61) -> PD216090
CA2 (cellular pActivity 8.07) -> Allyl 4-(aminosulfonyl)benzoate
CA2 (cellular pActivity 8.11) -> PD179618
CA2 (cellular pActivity 8.3); CRBN (cellular pActivity 8.3) -> PD216089
CA2 (degrader; cellular pActivity 9.3) -> hCAII Degrader 11
CA2 (inhibitor) -> AL5300
CA2 (inhibitor) -> Mercuribenzoic Acid
CA2 (inhibitor) -> PD006693
CA2 (inhibitor) -> PD006784
CA2 (inhibitor) -> PD006884
CA2 (inhibitor) -> PD007132
CA2 (inhibitor) -> Al7089a
CA2 (inhibitor) -> AL5424
CA2 (inhibitor) -> PD008566
CA2 (inhibitor) -> p-Hydroxymercuribenzoic acid
CA2 (inhibitor) -> AL-4623
CA2 (inhibitor) -> PD059596
CA2 (inhibitor) -> AL7099A
CA2 (inhibitor); CA1 (inhibitor) -> PD004691
CA2 (inhibitor); CA1 (inhibitor) -> PD004693
CA2 (inhibitor); CA1 (inhibitor) -> ETHINAMATE
CA2 (inhibitor); CA1 (inhibitor) -> SODIUM SULFATE
CA2 (inhibitor; biochemical pActivity 10.0) -> AL7182
CA2 (inhibitor; biochemical pActivity 4.03) -> Dansylamide
